GO0006349 regulation of gene expression by genetic imprinting
Rattus norvegicus, miEAA, miRWalk GO mature

microRNAs (1):
- rno-miR-132-3p
